Phenotype: Multiple impacted teeth
Species: Homo sapiens
Database: Human Phenotype Ontology gene annotations
Description: The presence of multiple impacted teeth.
Identifier: HP:0001571
Synonyms: Impacted teeth
Parent terms: is a Impacted tooth

Genes with this phenotype in their diseases (5):
- PTH1R (parathyroid hormone 1 receptor): Eiken syndrome (OMIM:600002, 1/1)
- SH3BP2 (SH3 domain binding protein 2): cherubism (OMIM:118400)
- CDH11 (cadherin 11): Elsahy-Waters syndrome (OMIM:211380, 2/2)
- HOXD13 (homeobox D13): brachydactyly type E1 (OMIM:113300)
- FLNA (filamin A): otopalatodigital syndrome type 1 (OMIM:311300)
